# PMC4841563-pgen.1005965.s019.xlsx-TableS11-Table S11 P-values Of Significantly Interacted Genes With HDL LDL SBP DBP And TOTCHOL After Adjusting For Sex Age And Population Stratification Via 5 PCs DBP

Organism: Homo sapiens
Source: Enrichr library Rummagene transcription factors
Set type: gene sets mined from supplementary tables of open-access papers
Resource: https://rummagene.com/

Genes (105):
ABHD18, ADGRA1, ADIPOR1, ADRA1B, AGRN, ALX4, ARMH4, ATP1B3, ATP5IF1, BLOC1S3, BRMS1, C1QTNF9, C1QTNF9B, CADPS, CASKIN1, CCNDBP1, CCR3, CD300A, CD81, CEACAM1, CEACAM5, CEACAM6, CEACAM7, CELSR1, CGB1,
CGB2, CGB3, CGB5, CGB7, CGB8, COL4A2, CPSF4, CRAT, CREBBP, CSMD1, DCAF4, DCAF4L1, DCAF4L2, DOC2A, DOCK3, DSE, EDAR, ELOVL5, EPYC, FAM229B, FKBP2, FOXO1, FRMD5, GSK3B, H1-4,
ICE2, INTS11, IRF3, KIF22, KIF3A, KLHL10, KLHL9, LDHD, LHB, LIPC, LIPG, MAGI1, MEGF6, MFNG, MS4A8, MTHFR, MYOT, NFIA, NPPA, NTSR1, NUDT5, OR56B4, PAIP2B, PDZK1IP1, PLTP,
PPM1A, PSG1, PSG3, PSG4, PSG6, PSG7, PSG8, PSG9, RAD54L, RIC3, RNF112, RNF40, ROR2, RRS1, S1PR1, SHPK, SKIC3, SLC12A2, SLC7A6, SMAD9, SMC2, SPRY1, STK3, STX12, SYNE1,
TAB1, TAS2R3, TLR5, TNFAIP8, ZBTB47

Study: PMC4841563
